Schmidt-Lanterman incisure
Mus musculus, Gene Ontology annotations

Regions within compact myelin in which the cytoplasmic faces of the enveloping myelin sheath are not tightly juxtaposed, and include cytoplasm from the cell responsible for making the myelin. Schmidt-Lanterman incisures occur in the compact myelin internode, while lateral loops are analogous structures found in the paranodal region adjacent to the nodes of Ranvier.

Identifier: GO:0043220
Synonyms: Schmidt-Lanterman cleft
Parent terms: is a cellular anatomical structure; part of compact myelin
Aspect: cellular component
Evidence codes: IBA biological aspect of ancestor; IDA direct assay; IEA electronic annotation; ISO sequence orthology; ISS sequence or structural similarity

Genes annotated directly (17):
- Pard3 (par-3 family cell polarity regulator): located in, IDA PMID:20237282
- Anxa2 (annexin A2): located in, IDA PMID:20237282
- Myoc (myocilin): located in, ISO
- Marveld2 (MARVEL (membrane-associating) domain containing 2): located in, IDA (part of myelinating Schwann cell; part of sciatic nerve) PMID:21097846
- Sirt2 (sirtuin 2): located in, IDA PMID:16933150; ISO; IEA
- Prkci (protein kinase C, iota): located in, IDA PMID:20237282
- Mpdz (multiple PDZ domain crumbs cell polarity complex component): located in, IDA PMID:20237282
- Cldn5 (claudin 5): located in, ISO; IEA
- Mag (myelin-associated glycoprotein): located in, IDA PMID:12975355; ISO; IEA
- Ncmap (noncompact myelin associated protein): is active in, IBA | located in, IEA; ISS; ISO
- Pals1 (protein associated with LIN7 1, MAGUK family member): located in, IDA PMID:20237282
- Akr1b1 (aldo-keto reductase family 1 member B): located in, ISO
- Mal (myelin and lymphocyte protein, T cell differentiation protein): located in, ISO; IEA
- Cldn19 (claudin 19): located in, IDA PMID:15883201
- Cdh1 (cadherin 1): located in, IDA PMID:20237282
- Jam3 (junction adhesion molecule 3): located in, IDA (part of myelinating Schwann cell; part of sciatic nerve) PMID:21097846
- Pten (phosphatase and tensin homolog): located in, IDA PMID:20237282
